Disease: hereditary spastic paraplegia 4
Species: Mus musculus
Database: Alliance of Genome Resources disease annotations
Description: A hereditary spastic paraplegia that is characterized by slowly progressive muscle weakness and spasticity and has material basis in mutation in the SPAST gene on chromosome 2p22.
Identifier: DOID:0110792
Synonyms: autosomal dominant spastic paraplegia 4; autosomal dominant spastic paraplegia type 4; familial spastic paraplegia autosomal dominant 2; FSP2; spastic paraplegia 4; spastic paraplegia type 4
Parent terms: is a autosomal dominant disease; is a hereditary spastic paraplegia
Evidence codes: IEA electronic annotation; TAS traceable author statement

Associated genes (1):
- Spast (spastin): implicated via orthology, IEA based on SPAST (Hsa), spas (Dme) | implicated, TAS (Spast<M1Gri>) PMID:19453301; TAS (Spast<tm1.1Evre>) PMID:27019090; TAS (Spast<tm1.1Jme>) PMID:17101632
